Organism: Schizosaccharomyces pombe
Source: PomBase single-locus phenotype annotations

Genes whose perturbation gives this phenotype (1):
- rst2 (DNA-binding transcription factor, glucose starvation sensing, Rst2): rst2delta (deletion, microscopy) PMID:33400299

Phenotype: sensitive to sodium azide
A phenotype observed in the vegetative growth phase of the life cycle in which cells show increased sensitivity to sodium azide (NaN3). Cells stop growing (and may die) at a concentration of sodium azide that allows wild type cells to grow.
Identifier: FYPO:0007617
Synonyms: sensitive to NaN3; sensitive to sodium azide during vegetative growth
Parent terms: is a increased sensitivity to chemical during vegetative growth
